PMC2824740__F5
Homo sapiens, Harmonizome dataset PFOCR Pathway Figure Associations 2024

Strain-induced quantitative mRNA-expression analysis of PDL cells related to MAP-kinase signalling and cell cycle, ECM and integrins, and growth factor pathways (Pathway Figure Optical Character Recognition, )

Study: PMC2824740
Link: https://pfocr.wikipathways.org/figures/PMC2824740__F5.html
Set type: pathway
Association: protein-pathway associations extracted from figures in published literature
Measurement: association by literature curation

Genes (13):
- VEGFA (vascular endothelial growth factor A)
- FOS (Fos proto-oncogene, AP-1 transcription factor subunit)
- HBEGF (heparin binding EGF like growth factor)
- VEGFC (vascular endothelial growth factor C)
- EREG (epiregulin)
- MMP12 (matrix metallopeptidase 12)
- CDKN2C (cyclin dependent kinase inhibitor 2C)
- FGF9 (fibroblast growth factor 9)
- IL18 (interleukin 18)
- COL14A1 (collagen type XIV alpha 1 chain)
- IL11 (interleukin 11)
- BMP2 (bone morphogenetic protein 2)
- FGF2 (fibroblast growth factor 2)
